Gene set: membrane protein intracellular domain proteolysis
Species: Homo sapiens
Database: Harmonizome dataset GO Biological Process Annotations 2025
Description: The proteolytic cleavage of a transmembrane protein leading to the release of an intracellular domain. (Gene Ontology, GO_0031293)
Link: http://amigo.geneontology.org/amigo/term/GO:0031293
Set type: biological process
Association: gene-biological process associations from curated gene annotations
Measurement: association by literature curation

Genes (14):
SPPL2B, MBTPS1, RHBDD1, HM13, TGFB1, APH1B, SPPL2A, APH1A, SPPL2C, ADAM9, MMP7, NCSTN, PSENEN, MBTPS2
